Organism: Homo sapiens
Source: GTRD 20.06 (part 7 of 8)
Method: at least one ChIP-seq meta-cluster of the factor in the promoter, -1000 to +100 bp from the transcription start site

Bound genes, continued:
ATP5F1D, SOX2, CPLX2, ENSG00000257327, PRKAG2, CD44-DT, ELSPBP1, SMPD4BP, TMEM54, UQCRC1, ETS1, LRRC37A17P, LRRC3-DT, ENSG00000228933, MIR100HG, CDX1, UBAC2, NUDT2, ANKRD10, AL691482.3, CMC4, CST9, PHLDA2, ENSG00000198788, VRTN,
H2BC8, AC010997.5, C11orf24, SULT6B1, ABHD11, AC243773.1, MAP3K5, AL356441.1, COXFA4L3, SMAD6, CCDC87, TGIF2, U2SURP, IL27RA, TRIR, PRPSAP1, ENSG00000204121, ENSG00000273269, RPRM, NFX1, ENSG00000270673, DEAF1, KRR1, KDM7A, CHIC2,
FCRL3-AS1, DNAH2, LRRC37A15P, GNE, CISTR, GCHFR, KIAA2012, FOCAD, ATAD3B, CHMP5, AL035541.1, TRAF4, TAMALIN, DLAT, R3HDM4, ETAA1, SOX15, USP12, PFAS, POLRMT, ENSG00000279140, CIBAR1-DT, FDPS, DEFB1, ENSG00000226247,
AL162632.3, STK4, AC116021.1, CARD14, AL137856.1, AC010198.1, ZNF184, GPC1, PSMD13, CCDC71L, TMEM205, GOLGA1, ENSG00000271443, ENSG00000219622, ZNF529-AS1, C15orf61, TRAV41, NMNAT3, CACNB2, EXD3, ENSG00000258230, MELK, HFM1, AC022098.4, ERI3-IT1,
ENSG00000277142, PFKL, ZNF570, AP006547.1, TMEM59, ZNF839, CHAF1B, ENDOU, DNAJB1, AL133551.1, BPNT1, SNORA7B, ENSG00000257681, CAV2, MARCHF8, DDX52, ADPRH, AC096920.1, MIR6776, EGR4, TST, AC139530.1, AP5M1, TIGD6, TM4SF19,
CNIH1, LETM2, DDX50, DZIP1, ENSG00000205794, OARD1, MIR210HG, LGR4, ASNSD1, ENSG00000280161, AC007834.1, LINC01730, FERP1, PAX8-AS1, OCEL1, CCDC85A, IQANK1, AQP6, RP2, ULK2, CGB1, NAA25, TMEM161B-DT, MYPN, RAP2C-AS1,
ZC3H10, IGLV1-51, AL138762.1, ENSG00000273270, ADGRV1, LOC102723323, RBFA, UBXN2A, MYOM2, MAT2A, TAF1A, SNX11, MIR3169, STK16, PSMC4, ZNF407-AS1, DTD1, ZFP42, RNPS1, AC013565.3, ENSG00000182814, PDE3B, MYL6, CTNNAL1, MRPL46,
ENSG00000144785, SDK2, FUT3, TRBV6-8, RPL9, HOXA-AS3, TMEM175, CCDC180, LINC01126, TRIM6-TRIM34, XPO6, ZNF391, AF230666.1, YBX1, TRIAP1, RHBG, TOM1, SLC19A1, AC005972.3, TRUB2, TRIM42, ENSG00000245322, VGLL4, CTDP1, ZNF3,
SEC23IP, GNA13, MARK4, MAT2B, WDHD1, NDUFS5, NDUFB9, ENSG00000278898, ITGB1BP1, ABCA11P, JAG1, SDHA, MIR5589, STAMBPL1, TRMT1L, CUL3, GNPTG, CRAT, BBOF1, COX20, GNA12, TRIM46, NACA4P, TGFA, MIR544B,
AC006076.1, CDKN2C, CRACD, MRPL42, SKP1, CSTPP1, ENSG00000277542, SNRPC, ENSG00000269721, TENM3, CCNYL7, CANT1, GAPDH, AC135050.4, ENSG00000256287, DDX19A, ISOC1, CELF6, BMP4, AC006064.1, TTC8, STIL, AC129492.2, NBPF26, RNVU1-34,
SP2, AQP7, TMCC2, PCBD1, RNU6-559P, FCGR2A, ADGRA3P1, TSTD3, ZFP57, ENSG00000273155, PPM1E, AL023803.3, ENSG00000225806, SLC67A1-AS, CAPN10-DT, WRNIP1, RASSF8-AS1, QRSL1, ZNF850-DT, SOD2, PRDX3, AC005008.2, LYPD6B, VMA12, WNT7A,
ENSG00000248173, RCAN2-DT, AC010336.1, TUBB2A, LPIN1, LINC02863, LOC105371006, MICA, DPH7, PDLIM5, UBP1, LINC01460, SLC19A3, ZBTB49, MAPK8IP1, GOLPH3, ENSG00000238045, PGAP2, NEDD4L, ELMO2, SSBP2, DIP2A, COQ10A, PDE9A, AC090617.1,
ZNF672, ENSG00000256045, PRPF4, GOSR2, EIF4E2, KRT3, GALM, PLLP, DRC9, TNS2, DNASE1L2, POLDIP2, NUDT4, FUT6, E2F2, ATP1A1-AS1, RDX, LINC02880, SLF2, MKKS, YIPF6, ENSG00000227753, ENSG00000257730, MIIP, IRAG1-AS1,
ENSG00000279673, LACTB2, WRAP73, CLTA, ZNF234, MID1, HM13-AS1, SLC17A8, CA9, RSF1, ZNF581, FAM110A, ABITRAM, PCYOX1L, CDS1, RPTOR, SMIM35, TBCB, ENSG00000225551, BCDIN3D, COG3, PRCP, ANKEF1, ENSG00000265451, ENSG00000141858,
APOLTP, RAB33B-AS1, BTG3, LMAN1L, ENSG00000280277, RPL10P5, TYMS, CRYBG2, NFIL3, PEX10, AC074044.1, FKBP1A, ZNF800, DNAJC3, ENSG00000233806, ZNF668, DDX60, TRAPPC5, RNFT1, VTA1, AC012181.2, ENSG00000259641, E2F8, SLC7A8, NIPSNAP1,
PARP12, ANGEL2, ATP5PO, TMEM200A, FOXP4-AS1, TMEM121B, C12orf75, FENDRR, U47924.1, MMP24OS, ZNF143, NAGLU, ENSG00000277830, STRADA, CBLC, HNF4A-AS1, RFNG, LASP1, NCOA5, AC005288.1, MIR657, DUSP13B, ZNF225-AS1, ENSG00000242267, ACTN1,
EIF4BP2, HNRNPA2B1, NCF4, SRSF8, ENSG00000279708, ZNF587, RPL23AP15, AC133919.1, ENSG00000258765, FPGS, NFE2L3, AC009086.2, LEMD1, ENSG00000261459, AC011518.1, SGSM2, ACSS3, TPRN, STEAP2, TOR1B, KMT5B, OXA1L, LOC105376060, B2M, TMEM45B,
AC103724.3, MUC12-AS1, AGRN, SLC35E4, DPY19L4P2, GYS1, HDAC5, BEX2, AL590822.2, CTB-30L5.1, SRP72P1, PCMTD1, PDE7B, ST3GAL1, DDX49, AC116025.2, CTCF, PPP1R15A, MIR6514, SNAP29, ENSG00000271919, LOC105370047, VEGFC, GSTCD, TMEM185B,
WDR83, NXT1, GUSB, MAIP1, SLC2A10, CD59, SPATA41, ITGB1, ENSG00000259750, WAC, AL512604.3, ELN, ENSG00000263682, AC090198.1, GLOD4, AC096577.1, RNASET2, ENSG00000280717, HNRNPUL2, RPS29P19, TMEM191C, ENSG00000267278, EMX2, RN7SL104P, KLF16,
BFAR, MED16, ARRDC4, AKAP11, BORCS7, MRPS7, CCND2, HMGXB4, PPP1R10, TSPAN6, RPL3, RPS3AP52, GSX2, HIP1R, MADD, RAB11FIP3, H4C5, DCAF11, PER1, EHMT2, RNASEH2C, BICDL2, ENSG00000158169, GNL3L, ZFPM2,
TRABD2B, MIR331, LAMTOR3, CLCNKA, TWIST1, ENSG00000254708, PPP1R18, AL354892.1, AC019257.2, LOC124905293, RNU5D-1, BTG1, LRWD1, DAD1, UBE2Z, CPA1, LINC02833, VEZT, CARNS1, AL359397.1, LINC01144, LINC03040, MIR4470, PSMG3, LOC105371773,
MIR1587, RNU12, HDAC4-AS1, RSPRY1, SF3B2, ENSG00000265758, AP5B1, H1-10, MBOAT1, AL138831.1, COMTD1, PIGK, BAG3, AC245014.3, UNC79, ENSG00000249249, PML, MRFAP1L1, TICAM1, ENSG00000249017, ENSG00000260702, KLHL9, ENSG00000253181, ELOVL3, MYO10,
GZMM, AC127496.6, SIRAL2, AL133346.1, GPR141, CALB2, PHETA2, SNX6, CD53, LOC730098, CCDC106, ENSG00000213060, PHPT1, ENSG00000283356, SANBR, CEBPB-AS1, TMEM25, MSL3P1, SULT2A1, RN7SL861P, SNUPN, RPL10, MPHOSPH8, FDX2, MIR128-1,
VPS13B-DT, ENSG00000280419, STX18, FZD8, DERA, ENSG00000257767, ENSG00000267001, POF1B, EDRF1-DT, GPANK1, FAM222B, LARP7, BZW1, FBXO24, LINC02090, HOXD9, LOC117779438, FBXO32, MCUR1, SPTSSB, TRGV7, LRRC59, SLC2A9-AS1, MSH5-SAPCD1, RUFY2,
LINC00668, KAT8, GPR78, AL592431.1, SNORA8, AC013727.1, SUPT6H, LINC02356, GLB1, DYNC1LI2, CFAP54, MAGI1-IT1, ENSG00000235734, TMEM165, RP9P, ENSG00000246982, SHC2, TRIP11, ENSG00000230955, APP, PLEKHG4, CDNF, PLD5, TLDC2, HIGD2A,
REP15, ZNF529, ENSG00000280139, FERMT2, ENSG00000275406, LINC02118, AC020891.2, ARK2N, ENSG00000213355, PRKRA, ASB6, CDK5, BSPRY, URGCP-MRPS24, SYNJ2BP-COX16, MARCHF4, ENSG00000239926, TMEM181, ENSG00000238150, ARL8B, MFAP4, GPR108, TYSND1, POFUT1, PLAAT4,
AC010336.2, TBX10, UBE2E1, ZNF8, NUDT8, GON4L, ENSG00000275515, SNORA14B, ENSG00000281501, POPDC1, COA1, ENSG00000280426, TBX2, NFATC1, SPECC1L-ADORA2A, NR0B2, TTC39C, TMSB10, EIF4ENIF1, TLCD4, NLGN2, TWF2-DT, MIR193B, ABHD18, MAP7D2,
SLC25A18, AAAS, ZC3H12D, LOC100420066, ENSG00000226659, AC135166.1, ENSG00000243538, MTMR12, KPNA7, LURAP1, ENSG00000251537, MIPEP, CBLB, TIPE1, AL161757.2, VPS28, LENG1, AC008406.3, SNORD96A, AKIRIN2, ENSG00000249359, VSTM2A, AC005746.3, TANK, ENSG00000159247,
NT5DC3, CEACAM5, ENSG00000229122, GSTM2, AC008764.5, ZDHHC2, FGF14, ENSG00000224187, SPATA20, AC098850.2, PLCD1, MORN1, ENSG00000267519, ZDHHC1P1, AGBL3, ARHGEF17, AC027601.3, NORAD, ENSG00000242797, AP000757.2, AC092431.1, CFAP418-AS1, ENTPD3-AS1, STN1, ZNF589,
LINC02029, GRK5, AL354836.1, SLC5A4-AS1, FAM234B, SH3BGR, MRPL21, TMPRSS13, ATL3, ENSG00000250684, LINC02875, HOXA10, HELB, RNF26, ENSG00000255318, PTMS, GABPA, CDK5RAP1, TSR2, SLC35A5, AC080129.1, KRT10, LNCTAM34A, RRAGAP1, INTS1,
JPH4, CYLD-AS1, ATP13A4, MIR3143, CDC34, TNS1, ENSG00000275674, ING3, NBPF1, SIGLECL1, IL13RA1, DPH1, ALKBH2, H2AZP7, AC020978.5, LOC124904542, CLDN8, IGHMBP2, ENSG00000276991, MIR4512, CAT, RHCG, KBTBD4, ENSG00000279602, AC034195.1,
LOC124906685, TBXT, SPAG6, ARHGAP11A, PCBP2, ENSG00000254120, FBXO30, BCL2L2, LOC101928965, POLD3, RSPO1, MRPL13, TMA7, ENSG00000255073, FAM86B3P, JMJD4, SLC35F6, ENSG00000237027, SPIN3, COPB2, GMNC, FAHD2B, ARMH4, CAMK2B, ZBTB21,
RIPOR2, IPO5, CASP6, STON2, SFTA1P, NFIA-AS1, TEX26-AS1, ESYT2, RN7SKP11, SYMPK, ECT2L, LOC375196, AGAP3, ENSG00000239622, ENSG00000231310, ENSG00000226803, MYOM1, ENSG00000174678, ENSG00000259513, GORASP1, DLGAP1, NIPAL2, TIRAP, EPIC1, VPS45,
ZWINT, ELAPOR1, SEMA6A, ZNF750, ADGRG2, TXN2, ENSG00000229155, AC132872.1, GLIS2, ZFAND3, RNF227, MTSS2, GDI1, NEK9, LOC646012, POLA1, ENSG00000204053, ZNF483, POLE, FBXL3, TIMM8A, GRIPAP1, HIPK2, FKBP9, ENSG00000231715,
ENSG00000279183, CBX6, ENSG00000273433, GLUD1P3, ZCCHC14, AC006369.2, XTBD1, PPP2R1A, ENSG00000269516, CILK1, EP400P1, RNU6-92P, FAF2, MYO5A, NOP10, SYNDIG1L, ZNF792, CNRIP1, FLOT2, TRMT10C, FANCG, ANTXR2, GRK4, FADS3, MIR5707,
NBEAL2, PRR18, MORN2, CCZ1B, AURKB, MIR4674, CPSF1P2, POC5, B3GALT9, PIKFYVE, MCM3AP, CFAP299, RLN2, ENSG00000264714, FGD5-AS1, BHLHE22-AS1, LOC100130801, CYFIP1, ENSG00000100101, AL133299.1, ETS2, KNOP1, AC104640.1, LSM5, APOE,
ENSG00000171714, MACROH2A1, CCDC183, EDIL3, ZNF513, FZD6, ENSG00000244358, KCNK4, KLHDC3, ENSG00000264246, STAT6, RAPH1, ENSG00000225742, RHPN1, PYGL, AF129408.1, AP5Z1, HACL1, SYNGR2, TRDMT1, POU4F1, GIPC2, FAM53B, GALNS, RPL8,
ARSG, INTS7, ENSG00000236056, EID2, ENSG00000233661, MIR570, ASB5, TMEM163, ENSG00000277108, TELO2, GABRD, TOMM20, RPL10A, DBR1, GRAMD2A, ENSG00000256083, STAT5A, NPHP4, RAD51AP1, DR1, PLEKHF1, AREG, AHSG, AC010883.1, RABEP1,
SLC27A4, MROH5, TRBV8-1, AC245519.1, RXRB, PRCC, AC013394.1, LSM14A, PACRG, GTF2H1, AL672277.1, GTF2A1-AS1, SS18, ZNF862, RFC4, PLEKHA4, MPND, DBN1, WWTR1-AS1, ADD2, PRSS12, AP000941.1, KLHL28, CEP128, ULK1,
AC027449.1, EMSY, PNPO, ENSG00000251151, ENSG00000187536, ITSN1, IL6ST-DT, AC015795.1, GRB14, FTH1, TMEM183A, PUS7L, LINC02614, ENSG00000214106, LOC124906892, RPL36AP26, AL356019.1, NGDN, PHETA1, SLC15A1, MIR548AU, ENSG00000240777, C20orf204, MTRES1, CHRAC1,
PFKFB3, ZNF35, YBEY, ACAP3, C3orf70, NOS2, BAZ2B, SHOC2, MIR5583-2, HOXA11-AS, BAHD1, ARHGDIA, FGF20, ENSG00000227141, DPP10, MIR4538, GP2, AL391262.1, NFXL1, BUD23, RBSN, PDE7B-AS1, SNX29, NCR3LG1, CTSL,
MRPS18C, ENSG00000132204, MIR942, FOXJ2, ZBTB11-AS1, METTL2A, POP1, CLCNKB, FUNDC1, ENSG00000245904, ENSG00000279173, POLN, SNORA57, MAU2, SELENOM, AC025280.1, PHOSPHO2, SLC22A15, RAB9A, ENSG00000231154, FBXO16, ENOSF1, ZFYVE28, SLC35H1, ATPSCKMT,
PGAP1, MET, WDR55, GATD1, MXRA7, ZNF491, ENSG00000283224, LINC03011, ENSG00000225415, CENPQ, AOC4P, SLC5A9, SRRD, DNAJB6, THRA, CDH17, AC138360.1, AC010280.3, LINC01506, AL606970.1, KRT18, IRF6, ENSG00000251666, DCAF8-DT, ENSG00000229237,
RNF135, AASS, CCDC126, CHRNA5, KYAT3, DUSP26, ZC3HAV1, ENSG00000267506, SCD, GPHN, ACRBP, SMIM20, NOL7, NKX3-1, ZKSCAN8, EXOC6B, STAG3L3, ENSG00000230438, WAPL-DT, NPM1, UBFD1, NUDT16-DT, ENSG00000228201, HES6, DUSP18,
AARS1, ZNF302, RBM15-AS1, CIBAR1, ENSG00000270269, PASK, MEGF6, ARTN, MYO3B-AS1, UMAD1, SRP72P2, ZNF446, ENSG00000233891, AC068473.5, ENSG00000228043, BTBD3-AS1, POLK, TMEM86A, TXNRD1, BCL7B, ZNRF3-AS1, MCIDAS, HTR3A, TSPAN9, CDK9,
NDUFA6-DT, SLC27A1, CR936218.1, GCLM, PDCD7, ZMIZ1, KCNB1, LRP11, AC108134.3, MMP15, IRAK1, HSPA5-DT, CDCA4, UQCC4, ENSG00000279198, ATN1, RNPEP, SLC17A9, SCN2B, LINC01013, CELSR2, EIF3D, ORM1, ENSG00000165121, RNU6-1327P,
CEP78, CHRNG, IGFLR1, TMEM70, CYP46A1, TSPYL4, ENSG00000255872, CD55, GHRHR, KLHL12, ENSG00000205361, CLPX, KLF17, QTMAN, LOC124904048, MIR6821, GUK1, RNF213-AS1, MIR99AHG, RNU6-1276P, GTF2F2, FARP2, SLC9A5, ENSG00000268364, FPR1,
MIR138-1, JPH1, FBLN1, RN7SL28P, RNA5SP304, LAMP1, PLTP, GORAB, CDKN2A, ENSG00000260874, QSER1, SEC14L6, RPS19BP1, CSRP1, AL353803.4, AC092535.4, TFDP1, PMS2P7, MFGE8, ANKMY2, CHPF2, AC007384.1, CTBP1, MYBL2, AC023825.2,
FXYD4, GRHL3, ZFPM1, TAP1, CLASRP, FAH, FANCM, HNF1A-AS1, ZNF41, PPIP5K2, COA6-AS1, LPGAT1-AS1, KIF5C, CFL2, EIF3J, ENSG00000230084, LST1, ABHD4, ENSG00000233170, ZNF436-AS1, TTLL1-AS1, AC012409.1, FAM86B1, TMF1, GNA11,
OAS2, TMEM60, UPK3B, ENSG00000236646, EI24, ZMYND15, LONP2, AL035458.2, ENSG00000264187, CRELD1, DOCK8, ENSG00000267110, STXBP5-AS1, DIS3L-AS1, TXNRD2, TIMM17B, ENSG00000236857, ZNF416, JADE3, POMK, ENSG00000283299, UBE3D, PYGO1, ENSG00000267179, CIAO3,
PPAN-P2RY11, HDGFL3, ATP5F1E, TXNDC12, TNFRSF9, PPP1R1B, STEAP3, LCORL, ENSG00000236269, PRKD3, PRMT1, MYL12B, HIKESHIP2, ITPR3, ITPR1, SHC4, ENSG00000255439, DUSP7, CLEC16A, NOMO2, MIR6744, SLC38A2, ENSG00000260828, DMRTA1, ST7-OT4,
BTBD9, TRIM35, HSPB8, CHRNB2, PSMD14-DT, MINAR1, KCNJ5-AS1, APLP1, TMEM130, RASGRP3, CHST8, ENSG00000237380, PCSK2, LOC124906209, ACTL8, SHARPIN, IGLV3-21, ZNF532, P3H2-AS1, C12orf76, ENSG00000249515, SLC4A9, PGM2, ENSG00000265099, GJB1,
NHSL2, NDUFC2-KCTD14, ZNF692-DT, TM9SF1, LOC124906339, MUTYH, FBLN5, PARL, MTMR9, ACTG2, NPTX1, LINC02851, ENSG00000167807, ZSCAN12, RTCB, TRIM32, KIAA2013, CERS2, SLC7A11, SUPT7L, AC099313.1, LRSAM1, TXLNG, ZNF616, KCNJ4,
CRIM1-DT, CAMSAP1, EEF1AKMT2, CNTROB, RNVU1-23, CNBD2, FOXI1, ENSG00000235790, ZNF763, ATP5F1C, FRG1CP, SLC2A6, JARID2, LIAT1, CMKLR1, AC068724.1, AC104564.4, ASF1B, PFDN1, IP6K1, PSMB3, SYTL4, FO704657.1, ACVR1C, PPP1R13B-DT,
SEMA3C, CRTC3, ATP6AP1-DT, METTL9, NPHS2, BEST3, TMEM167A, PTPDC1, ADGRG1, YWHAQ, RGS21, MEMO1P4, AP3B1, GRID1-AS2, PLBD1-AS1, NOCT, RN7SL3, FBXO6, ESYT1, ENSG00000255921, COQ4, EMP3, HOTAIR, BCL2L2-PABPN1, TIGD2,
FEM1B, ENSG00000223734, RETSAT, HNRNPA1P29, MCU, MYBPC1, C10orf90, MTX3, COX5B, SLC38A8, TM2D1, SERPINA6, MAFG, ENSG00000274322, RPL37, GFRA2, ENSG00000239719, TMEM107, ENSG00000260274, MIR1224, JAKMIP1, FRAT2, RECQL5, XKR7, STIM2,
ENSG00000214067, CDKN1B, ENSG00000277782, CDCA7L, ENSG00000227775, AC074050.2, SMG1P5, HCRTR1, FRS3, METTL15, FRMD5, IMPG1, SLC35B1, PC, KMT5A, ENSG00000268889, PGAP4, PTRHD1, OPA3, HSD17B2, PELP1, MAPK9, MAPK9-DT, DNAJC18, ARHGAP5,
BICDL1, AC021491.1, CACNA1B, MED22, C10orf143, NUP93-DT, CUL2, CADM4, TMEM9, DDC, SEMA6C, ENSG00000112541, AL355075.3, SDE2, MIR4757, SEC11C, TRMT2A, TRPT1, ABRACL, GLUD1, SMIM47, YAF2, TAX1BP1, STXBP5L, ENSG00000215237,
ITGB6, HBP1, ZNF579, GATA6, CHML, NECAB2, ADAM22, VPS26C, MANEA-DT, DBNL, AC025575.2, PHC2, HRGP2, AL031665.2, ABI1, TSPAN16, LRRC37B, SLC25A14, SMCO2, CSPP1, COL17A1, OXSM, GSTK1, ENSG00000250929, MIR203A,
RFXANK, AC008897.3, AP000146.1, CEBPE, LOC124900476, RAMP1, GRAMD1B, LRP2, PRLR, ENSG00000217488, ACAD11, TOP2A, CCK, ISY1, TMC5, MICALL1, ASCL4, ZMAT2, ZNF426, KCNIP2-AS1, CENPI, RABEP2, ENSG00000214796, NDST3, ZNF784,
C22orf39, CUL9, MOB1A, FAXC, SEPSECS, RNU2-24P, EPHA10, AGR2, STK26, KCTD17, AXL, TYK2, COP1, BCRP8, SMC1B, HSD11B2, SNORA9B, AC010504.1, COQ9, MYADM, SHH, CSRNP2, RAET1G, LOC105370532, ENSG00000235513,
AC091212.1, YJU2B, PIBF1, OSER1, TIMM10B, R3HDML-AS1, ENSG00000255169, LINC02014, ASL, FAM86EP, HPGD, NARF, KIF3B, IL17REL, ENSG00000229715, AL357127.1, ST8SIA2, PRKCH, ALDH9A1, AC025271.3, TECPR2, TREML1, MAP1A, CRYL1, SUGT1P1,
TAF1A-AS1, TCP11L1, LINC01968, DNAAF11, EFNA2, LINC00879, LGALS8, ANGPTL8, AC068675.1, LINC00870, CLEC2D, AL137060.3, PJA1, RNU6-323P, EEF2K, POU2F1, PHOSPHO1, GLT8D2, LOC100505942, ENSG00000251516, SNCAIP, STK4-DT, LOC100505985, MIS12, DDX47,
ENSG00000278990, RBM4, NDUFAF8, TGFBR2, GTF3C2, UTP18, BCAT1, TMEM183AP6, KLF4, SH2D5, ENSG00000229213, AL512625.2, NANP, TM7SF2, SPRY1, HMX1, STAT1, ENSG00000244627, ENSG00000180385, UHRF2, METTL13, RAVER2, TMPRSS4, PTPN1, AL355303.1,
RILPL2, PI4KB, TCF7, AC007448.3, C21orf91, MICB, ENSG00000253665, CERS6, MRPS28, TAS2R63P, AL592071.1, MIR4525, IFFO2, KIAA0586, THOC3, ENSG00000253228, TCERG1L, EBLN3P, STAM2, LAPTM4A, CTDSPL2, KRT36, RN7SL444P, PHTF2, RSPH1-DT,
CORO7, BPNT2, MIR148A, MTND1P3, LOC105374308, LOC107985535, MFN2, DNASE1, RPF2, ZNF627, HMGB3, CAPNS1, SYNGAP1, UGT8, ENSG00000268266, TMEM62, SMIM14, SPINT2, SIM2, ANK1, TAF1, MIR4501, LINC01820, ICAM4-AS1, AR,
NME1, RPL4P1, ENSG00000226261, SLC38A4, CYB5D2, TFPT, TRAPPC10, TSPO, ERP44, MT2A, PRRC2C, COX6C, CD99, ENSG00000258668, ZNF512B, ABCG4, HELQ, RDH10, DIABLO, XXYLT1, PAK3, AC008443.4, KARS1, RHOJ, ENSG00000250644,
ATP6V1H, ST6GALNAC3, ANO8, ENSG00000240216, CUTALP, PTEN, ENSG00000152926, AC131212.1, APOA1, LINC02693, PLEKHM3, CHD2, C3P1, AC008808.2, CHMP2A, ENSG00000234509, ENSG00000255641, ZNG1C, ENSG00000235379, PRDM11, FAM185A, COG1, KLF15, KRCC1, AL512506.1,
AC091271.1, ENSG00000282996, ENSG00000234177, LINC01679, ENSG00000260860, ENSG00000249540, CRTC1, ENSG00000257433, RN7SL592P, PIGX, ENSG00000229357, CLEC2L, APAF1, NAV2-AS4, ART4, LOC105377730, FADS6, AC004975.2, HDAC3, SEMA3A, SEC14L5, CDAN1, PACSIN1, TBX1, USP24,
GOLGA2P5, ISX, ZNF550, GRM2, NXPH1, MTUS1-DT, TCEANC2, BROX, NIPBL, ADNP, ENSG00000267261, ESCO2, ENSG00000268107, ENSG00000226580, LHFPL2, INF2, SLC38A9, ENSG00000246627, WNT11, ATF7IP2, ENSG00000279629, ENSG00000212127, TP53TG1, TEX9, TRMT9B,
ZNF704, LOC102723971, NFASC, RBX1, GHITM, RAB11FIP5, CCDC6, RNU6-481P, APBB2, IYD, AC083880.1, MZT2A, DNAH17, AC005324.5, LMAN1, NDUFB5P2, ENSG00000230641, KANSL1L, HMGN1P8, EML1, AC107021.2, RNU6-128P, ENSG00000280991, ROMO1, TMED7-TICAM2,
AL121761.1, RPS20P31, ELMOD2, HOXC6, PTGES3, DNAI3, AMPD2, USP21, LINC00540, SH3TC2, RPL5P16, ENSG00000218125, AC092916.1, SLC38A6, COPRS, ZNF142, CDK1, CCT2, CACYBP, TMEM63C, AC092807.2, GGT7, AP003119.1, ENSG00000236617, SYNJ2,
TRGV4, H3C12, ARID1B, GPR160, ENSG00000237978, AC068295.1, NHSL3, PAIP2B, RPGR, C8G, BOP1, ENSG00000254027, AGFG2, GATA2, HILPDA, PIGN, ENSG00000228835, SPACA9, MED13L, ENSG00000259784, SLIT1, AL133268.2, A2M-AS1, NR4A2, PTPRC-AS1,
MAGED2, ANAPC10, AL049597.2, LZIC, FAM86DP, YWHAE, XPA, AC012485.1, LOC105378333, ENSG00000259827, WDR36, PDCD2, MUC6, KBTBD11, VSTM5, GPNMB, MFSD11, MATCAP1, HYOU1, KCNK5, LOXL1, AC010327.5, AL355312.2, PPP1R9B, AC243965.2,
HOXA9, ENSG00000183674, AP3M1, SART1, ENSG00000280440, PRC1, OSBPL8, ADD3, DYNC1I1, ABCA1, CREB5, ARL15, AL160006.1, NARF-AS2, AC026414.1, CCL20, HAPLN1, MRPS18A, KRABD2, BLOC1S6, GRPEL1, TRIM56, TOGARAM2, LYSMD4, SEC1P,
MIR4530, DHPS, SPINK4, ENSG00000188459, MBOAT2, ATP6V0E2-AS1, STAC2, FAM151B-DT, PRIM2, AC060234.3, RAB11B, RGS14, GNG7, KSR1, SPX, RNF2, ANKS3, PDZRN3-AS1, DHRS4L1, EFNB3, GIRGL, TSLIG1, MAP4, DOCK4, MECP2,
MTUS2, ZFHX3-AS1, ENSG00000276496, DPM1, RAB7A, NOMO3, TET3, ZBTB14, COL18A1, PAQR9, BCKDHB, ENSG00000255992, POU5F1B, FKBP15, RIC8B, TRAF3IP2-AS1, RN7SKP92, FANCB, RUVBL2, TMED2, CLCC1, MYZAP, DBNDD2, LINC02987, SBSPON,
MUS81, CDC42, TFG, SLC27A2, SLC39A13-AS1, FYCO1, ZCCHC10, TRIB2, LGALS8-AS1, C16orf86, EPB41, MGST3, ATP5MGP3, ALDH2, RPP21, PIGU, ENSG00000270099, DNAJC19, LOC112268270, ARFIP2, ZP1, DND1, CDC40, PACC1, SDHAP4,
DYNC1LI1, GALNT4, RFESD, POP5, DPPA3P6, LRRC74B, SLC6A7, ENSG00000253695, FAM174A-DT, RGS6, NATD1, HCG15, ZNF791, SOCS2, LMNTD2, H3C7, GAST, ZNF644, VRK2, DDX59-AS1, FOXG1, CNOT3, CFAP45, NMD3, SLC25A34,
DENND4C, AC078846.1, PAMR1, TMEM192, ENSG00000279227, RNF170, DDHD2, IFNAR2, MIR27A, RRP7BP, DLX1, AC243585.2, TEX52, MIR34AHG, TIGD5, ENSG00000260641, RNA5SP478, TRUB1, TNS2-AS1, SNHG25, ARCN1, LINC01115, TOX4, FOXM1, NDUFC2,
ENSG00000272933, GLRX3P1, ENSG00000213204, CCDC102B, ZFC3H1, LNP1, GDAP2, TEX26, TEDC2-AS1, CLDN4, MED7, DGCR5-1, RNASE11-AS1, KLKB1, GCGR, LRRIQ3, ISL1-DT, MUC4, POFUT3, WDR11-DT, FRMPD1, AC015802.5, EXOSC9, SBF2, SIAH1,
PRPF38B, CERS1, MIR22HG, SP8, SCN2A, SMU1, TIMM50, TNFAIP1, RMRP, PRDX2, GPR137C, CPSF7, GRID2IP, ENSG00000240063, MAP4K1, DUSP10, MIR30B, FANCD2, MED13, UBC, HBZP1, TULP2, DIO2, PSMA7, LINC02511,
ENSG00000276841, BPESC1, ENSG00000267162, INO80D, DNAH14, RAMP3, PRRC1, SYT12, RNASEH1-DT, PLEC, C3orf62, CARHSP1, KLRD1, ALG10B, EML4, PEAK1, FASTKD5, THOC2, METAP1D, TFF1, SERPINA1, FPR2, DCTN5, IDE, TPX2,
UBIAD1, AC068987.1, AL592402.1, PDXDC2P-NPIPB14P, UNC119B, USF1, SNHG10, AC004839.2, ENSG00000151067, PELI3, LINC01623, TMEM14C, FITM1, LOC124904411, XRN2, GTF2E2, ENSG00000269755, MIR1225, PSMD6, SLC35F1, SARS1, ENSG00000224311, ENSG00000279799, ENSG00000272921, AC005757.1,
OPHN1, SLC6A12, DISP2, HABP4, RPL31P58, ENSG00000279865, LOC124909425, DCXR, GCNT1, ZNF680, ST20-MTHFS, CZIB-DT, AL662844.4, RYK, ABCB6, HOXB13, GPCPD1, KLF3, ENSG00000259039, PPIAP17, CYP3A43, ZNF577, TRIM28, H2BC9, UNC50,
VTN, LYSMD2, ERBB3, PIGZ, MAPK6, AC008543.5, RBM6, ENPP1, HP1BP3, AL451069.2, RNA5SP280, TPM3P9, ENSG00000238246, KLRC3, CCDC7, HOXD1, BBX, LOC101928893, ENSG00000223797, ALPK1, TRMT5, LIN28B, OAZ2, TMPRSS12, KDM4A,
UFC1, PLPP1, AC010768.2, RPPH1, ARHGAP42-AS1, KIF2C, AC022140.1, SLC25A4, MINDY1, SRSF4, PRICKLE3, RNU11, LOC124900372, TPT1, EFHD2, MAST4, MED19, TUBB4A, PLPP7, STEAP2-AS1, CA2, PTPRB, LMTK3, H4C8, DOC2B,
KCNIP3, ENSG00000264575, SCN1A, DYNC2I1, COX7C, IGBP1, RRP8, CXorf38, ENSG00000229473, TRIM41, NEDD8-MDP1, SSTR3, TGFBRAP1, SLC25A29, AL136131.2, GPX1, BACE1, CNOT7, NDFIP2-AS1, PLD6, AC004854.2, NDUFB5, TNFSF15, HLF, DDX54,
RTL8A, ENSG00000244086, ENSG00000232879, AL132712.1, BANF1, MTA1-DT, AC009988.1, IGF1R, GLDN, RNF7, ENSG00000278382, SEC61G, KLF2P2, ZNF692, AL161756.1, C8orf76, ENSG00000260608, AL645608.2, EEFSEC, CPNE8, TRBV7-7, DLX2-DT, ENSG00000213650, NPRL3, LDHD,
WDR62, EDRF1, ARL5B, DHX32, MINDY4, LOC124902847, ENSG00000248821, COL9A1, TNPO1, ENSG00000233190, FGFRL1, AC138932.2, KDM1A, PSMB4, ZBTB10, FKBP5, PRDM2, CDIPTOSP, RASD2, SNRPG, TNC, LINC01494, ZNF346, RNU6-113P, RABL2A,
POLD4, CORO1C, ZDHHC23, VN2R10P, AC099687.1, KCTD13, AC092941.2, TESMIN, ENSG00000258080, PPP1CA, CELSR3, ENSG00000259319, AL392172.1, ACSL5, AC097532.2, VPS39, TFR2, WDR5, AL392086.1, OCIAD2, ZNF235, RPS29P20, IFT74, CPSF6, RPL26P8,
ENSG00000254279, PIERCE1, ATG16L1, HSD17B6, ENSG00000280400, CSF1, C8orf33, RPL32P32, UBE2G2, LOC124906194, PARP4, CPXCR1, NOM1, RPS27L, ENSG00000236476, DENND1A, ENSG00000243766, ENSG00000251011, ENSG00000276892, ENSG00000207922, KRT16, ENSG00000273677, GPSM1, SPHK2, NEDD9,
AC027601.4, ERI2, RDM1, KCNN4, CPEB3, NUAK2, HECW2, DUSP21, TMEM255B, OSER1-DT, ENSG00000260342, SLC25A20, ZC3H4, SLC35B3, TAF13P2, RUVBL1-AS1, PRR27, PTPRK, CMTM3, SERPINB7, ATL2, LAMB2, EIF1B, ARID1A, ENSG00000281808,
ACY3, ZNF781, STRN, POLR2D, AKTIP, ARID4B, TRCR1, ZNF708, ME3, ATG4B, USP20, PNKD, ADCY7, TUBA1A, CKAP2-DT, IRS4, ENSG00000243243, VAV2, AC114730.1, IL7, METTL26, LRRC8A, AC007405.3, SLC26A1, LRRC40,
UTRN, PHF20L1, CDCP1, ZMYND11, ENSG00000213735, POLR2I, CRADD-AS1, SCARB2, RNU6-658P, KCNJ3, ENSG00000228737, PLXNB3, ENSG00000203441, HPS4, PLEKHO2, NCKAP5L, ZNF790, INTS3, IRX2, GCNT3, WBP4, LINC02762, HCN1, ENSG00000267265, LMOD1,
RDH11, CCDC24, MIR2113HG, AC110285.5, LOC101928596, LCN8, ENSG00000250349, MAB21L4, AC092687.2, RMC1, PPP1R9A-AS1, UBE2J2, AL160291.1, SLC38A10, ZNRF3, MOB3B, DUSP1, GALK1, PARP3, AC073655.1, GNG13, KLRC2, AC124067.1, ENSG00000236318, GLCE,
ENSG00000275372, MYSM1, ENSG00000232668, ZNF540, CHST11, GPR19, FAM13C, GPT, GABRB2, NALT1, SRSF7, APC2, CHMP4B, CENPL, ENSG00000255568, TSPAN19, PRRG1, CD160, IL6R-AS1, ATP6V1E1, BCAP31, RPL32, NMBR, CHID1, PRKACB,
LOC124903587, PNCK, STK17A, DYNLRB1, SEMA6A-AS2, IGKV5-2, RIC1, KHK, UBXN8, SNORD13, GRK3, CDC123, TJAP1, PHLPP2, EBNA1BP2, C16orf95, ZNF561, NUDT3, STEAP4, ZNF724, ADAMTSL1, PLCXD2, ENSG00000136315, CCS, CD99P1,
ENSG00000248227, AC005972.1, ALDH1A3-AS1, ENSG00000249887, ENSG00000278543, TRIM52, NTAQ1, ENSG00000233491, MCOLN2, ENSG00000246889, MDS2, PISD, APBA1, LINC01844, GPR158, CHD1, FUZ, FOXK2, PAFAH2, CCL24, ENSG00000260572, CTDNEP1, PGLS, ZFHX4, B4GALT2,
SIDT2, ENSG00000269153, COL6A2, CHD7, ZFP69B, CKLF, PLXNB2, ENSG00000279617, SLC38A3, SPEG, ADAMTS7P4, NELFE, CD44, ANKRD13A, RASGEF1A, ACBD4, CCDC80, SLC25A5-AS1, NUBPL, ENSG00000249661, CSTB, AXDND1, RCN2, ADAMTS12, SNORD59A,
UBL7-DT, ING4, SNCG, ENSG00000268061, LCMT1-AS1, ADSL, COL4A3, MRPS33, CAMLG, STRN4, NIPAL3, ENSG00000158747, ERBIN, LINC02026, CFAP20, ZNF836, ENSG00000213297, Z99572.1, PKLR, ADORA1, TSLP, TIMM17A, UGDH-AS1, INO80E, DLX3,
AC026367.3, PPID, ENSG00000269107, TP53I3, PFN2, BCS1L, SMDT1, VWA2, STAP2, CKLF-CMTM1, CD2AP, STOML1, PIN4, DLG1, AC005332.4, CFAP47, YARS2, ENSG00000243479, SMARCAD1-DT, AC120024.1, KLHL7, PLA2G4C-AS1, AOC3, MERTK, APBA3,
SEC24C, TBC1D17, FAM47E-STBD1, USHBP1, SLC35G1, RUSF1-DT, SLC1A3, IWS1, ENSG00000256221, METTL21EP, SNED1, EVI5, KNSTRN, SLC60A2-DT, AL139120.1, TMEM135, PLAAT1, PRAM1, STK32A, GPD2, ENSG00000258658, RAPGEF5, VIRMA-DT, NT5DC1, RN7SL832P,
NT5M, SMPD2, PSKH1, RBM23, MYH7, ENSG00000250061, UAP1, CDK19, ENSG00000255427, PIWIL4-AS1, FAM181B, FAAP24, MAD2L1BP, TRAJ29, LTA4H, AC036214.2, PNRC1, GDI2, LOC124901405, CLN8-AS1, BRD3OS, MIR2276, ZNF548, SCRT1, AC009118.2,
IL1R2, G3BP1, FREM3, KRT14, NLK, ZBTB20-AS3, POLR2B, SLC38A4-AS1, RPL17-C18orf32, SYNE3, ARHGAP29, CHURC1, SNORD35B, MIR7160, DTX3L, ZNF7, MARCHF10-AS1, ZNF710, HYAL2, TUBD1, SELENOS, GMEB1, AC097478.3, ENSG00000233483, GRK6

Factor: TFAP4 (transcription factor AP-4)
